Phenotype: Metaphyseal chondromatosis of tibia
Species: Homo sapiens
Database: Human Phenotype Ontology gene annotations
Identifier: HP:0030294
Parent terms: is a Metaphyseal enchondromatosis

Genes with this phenotype in their diseases (1):
- IDH1 (isocitrate dehydrogenase (NADP(+)) 1): Metaphyseal chondromatosis with D-2-hydroxyglutaric aciduria (ORPHA:99646, frequent)
